Organism: Rattus norvegicus
Source: Reactome, Enrichment Map gene sets
Note: members projected from human orthologs

Genes (39):
- Rfc1 (replication factor C subunit 1)
- Pold4 (DNA polymerase delta 4, accessory subunit)
- Ubc (ubiquitin C)
- Rev3l (REV3 like, DNA directed polymerase zeta catalytic subunit)
- Pole3 (DNA polymerase epsilon 3, accessory subunit)
- Isg15 (ISG15 ubiquitin-like modifier)
- Rpa1 (replication protein A1)
- Trim25 (tripartite motif-containing 25)
- Pclaf (PCNA clamp associated factor)
- Vcp (valosin-containing protein)
- Rfc5 (replication factor C subunit 5)
- Ube2l6 (ubiquitin-conjugating enzyme E2L 6)
- Rps27a (ribosomal protein S27a)
- Pold3 (DNA polymerase delta 3, accessory subunit)
- Pole (DNA polymerase epsilon, catalytic subunit)
- Ufd1 (ubiquitin recognition factor in ER associated degradation 1)
- Poli (DNA polymerase iota)
- Polh (DNA polymerase eta)
- Usp10 (ubiquitin specific peptidase 10)
- Usp43 (ubiquitin specific peptidase 43)
- Rpa3 (replication protein A3)
- Rfc3 (replication factor C subunit 3)
- Uba7 (ubiquitin-like modifier activating enzyme 7)
- Sprtn (SprT-like N-terminal domain)
- Rfc4 (replication factor C subunit 4)
- Polk (DNA polymerase kappa)
- Pold1 (DNA polymerase delta 1, catalytic subunit)
- Rchy1 (ring finger and CHY zinc finger domain containing 1)
- Rfc2 (replication factor C subunit 2)
- Pole2 (DNA polymerase epsilon 2, accessory subunit)
- Mad2l2 (mitotic arrest deficient 2 like 2)
- Rpa2 (replication protein A2)
- Ubbl1 (ubiquitin B like 1)
- Pcna (proliferating cell nuclear antigen)
- Ubb (ubiquitin B)
- Rev1 (REV1, DNA directed polymerase)
- Nploc4 (NPL4 homolog, ubiquitin recognition factor)
- Pold2 (DNA polymerase delta 2, accessory subunit)
- Pole4 (DNA polymerase epsilon 4, accessory subunit)

Pathway: Translesion synthesis by Y family DNA polymerases bypasses lesions on DNA template
Identifier: 10184209
